Organism: Schizosaccharomyces pombe
Source: PomBase single-locus phenotype annotations

Genes whose perturbation gives this phenotype (2):
- pab2 (poly(A)-binding protein Pab2): pab2delta (deletion, microscopy) PMID:24920274
- red1 (protein Red1): red1delta (deletion, microscopy) PMID:26942678

Phenotype: multiple Mei2 nuclear dots present in cell
A cell phenotype in which the cell contains two or more detectable Mei2 nuclear dot complexes instead of one.
Identifier: FYPO:0005859
Synonyms: multiple Mei2 dots present in cell; multiple Mei2 nuclear dot complexes present in cell; multiple Mei2 nuclear dots present in cell during meiotic cell cycle
Parent terms: is a abnormal subcellular component
